endochitinase activity
Arabidopsis thaliana, Gene Ontology annotations

Catalysis of the hydrolysis of nonterminal (1->4)-beta linkages of N-acetyl-D-glucosamine (GlcNAc) polymers of chitin and chitodextrins. Typically, endochitinases cleave randomly within the chitin chain.

Identifier: GO:0008843
Synonyms: 1,4-beta-poly-N-acetylglucosaminidase; chitinase; chitodextrinase; poly-beta-glucosaminidase
Parent terms: is a chitinase activity
Aspect: molecular function
Evidence codes: EXP inferred from experiment; IDA direct assay; IEA electronic annotation; ISS sequence or structural similarity

Genes annotated directly (1):
- ChiC (Glycosyl hydrolase family protein with chitinase insertion domain-containing protein): enables, IDA PMID:21390509; EXP PMID:22936594; IEA

Genes annotated directly: enables, IEA (4):
AT1G56680, HCHIB, CHIA, AT4G19770

Genes annotated directly: enables, IEA; ISS (6):
AT2G43590, EP3, AT2G43610, AT2G43620, CHI, AT2G43580
